# Pancreatic carcinoma, familial

Organism: Homo sapiens
Source: DisGeNET, curated associations
Class: Neoplastic Process

Associated genes (9):
- BRCA2 (BRCA2 DNA repair associated): score 0.40; ORPHANET; 1 papers
- PALB2 (partner and localizer of BRCA2): score 0.39; ORPHANET; 2 papers
- CDKN2A (cyclin dependent kinase inhibitor 2A): score 0.38; ORPHANET; 1 papers
- PALLD (palladin, cytoskeletal associated protein): score 0.33; ORPHANET; 1 papers
- BRCA1 (BRCA1 DNA repair associated): score 0.32; ORPHANET; 1 papers
- KRAS (KRas proto-oncogene, GTPase): score 0.31; ORPHANET; 1 papers
- SMAD4 (SMAD family member 4): score 0.31; ORPHANET; 1 papers
- RABL3 (RAB, member of RAS oncogene family like 3): score 0.31; GENOMICS_ENGLAND; 1 papers
- TP53 (tumor protein p53): score 0.30; ORPHANET; 1 papers

UMLS: C2931038
